microRNA set: ribonucleoside-diphosphate reductase activity, thioredoxin disulfide as acceptor (GO:0004748)
Species: Homo sapiens
Database: miEAA, GO Annotations indirect mature

microRNAs (111):
- hsa-let-7f-5p
- hsa-miR-6807-5p
- hsa-miR-101-3p
- hsa-miR-582-5p
- hsa-miR-92a-3p
- hsa-miR-423-5p
- hsa-let-7i-5p
- hsa-miR-3169
- hsa-miR-26a-5p
- hsa-miR-8068
- hsa-miR-6826-3p
- hsa-miR-98-5p
- hsa-miR-6127
- hsa-miR-342-3p
- hsa-miR-106b-5p
- hsa-miR-100-5p
- hsa-miR-202-3p
- hsa-let-7g-5p
- hsa-miR-4802-5p
- hsa-miR-6887-3p
- hsa-let-7c-5p
- hsa-miR-655-5p
- hsa-miR-4700-3p
- hsa-miR-664a-5p
- hsa-miR-4534
- hsa-miR-4710
- hsa-miR-877-3p
- hsa-miR-4756-5p
- hsa-let-7e-5p
- hsa-miR-193b-3p
- hsa-let-7a-5p
- hsa-miR-4755-3p
- hsa-miR-4458
- hsa-miR-6863
- hsa-miR-7843-3p
- hsa-miR-519d-3p
- hsa-miR-1321
- hsa-miR-4515
- hsa-miR-1294
- hsa-miR-665
- hsa-miR-6778-3p
- hsa-miR-4520-5p
- hsa-miR-323b-5p
- hsa-miR-3689d
- hsa-miR-17-5p
- hsa-miR-149-3p
- hsa-miR-6504-5p
- hsa-miR-7855-5p
- hsa-miR-548ah-5p
- hsa-miR-30b-5p
- hsa-miR-30d-5p
- hsa-miR-3529-5p
- hsa-miR-34a-5p
- hsa-miR-3609
- hsa-miR-142-3p
- hsa-miR-93-5p
- hsa-miR-6083
- hsa-miR-4316
- hsa-let-7b-5p
- hsa-miR-30e-5p
- hsa-miR-425-5p
- hsa-miR-3927-3p
- hsa-miR-8082
- hsa-miR-6785-5p
- hsa-let-7d-5p
- hsa-miR-4510
- hsa-miR-6840-3p
- hsa-miR-2276-5p
- hsa-miR-192-5p
- hsa-miR-4328
- hsa-miR-33a-3p
- hsa-miR-6768-5p
- hsa-miR-4668-3p
- hsa-miR-526b-3p
- hsa-miR-4796-3p
- hsa-miR-3064-5p
- hsa-miR-24-3p
- hsa-miR-6873-5p
- hsa-miR-155-5p
- hsa-miR-186-5p
- hsa-miR-219b-3p
- hsa-miR-4672
- hsa-miR-20b-5p
- hsa-miR-127-5p
- hsa-miR-484
- hsa-miR-6129
- hsa-miR-6888-5p
- hsa-miR-4728-5p
- hsa-miR-4739
- hsa-miR-149-5p
- hsa-miR-106a-5p
- hsa-miR-6130
- hsa-miR-379-5p
- hsa-miR-6851-5p
- hsa-miR-4794
- hsa-miR-4500
- hsa-miR-6831-5p
- hsa-miR-1-3p
- hsa-miR-211-5p
- hsa-miR-6795-3p
- hsa-miR-5006-5p
- hsa-miR-30c-5p
- hsa-miR-302f
- hsa-miR-494-5p
- hsa-miR-3184-5p
- hsa-miR-4768-3p
- hsa-miR-20a-5p
- hsa-miR-410-5p
- hsa-miR-6883-5p
- hsa-miR-6133
- hsa-miR-30a-5p
